# PMC6547541-13059 2019 1713 MOESM2 ESM.xlsx-Eig DN-Unnamed 21

Organism: Homo sapiens
Source: Enrichr library Rummagene signatures
Set type: gene sets mined from supplementary tables of open-access papers
Resource: https://rummagene.com/

Labelled down (294):
BCL3, C3, CA12, CAMK1D, CBLC, CCN1, CDC42EP5, CDK9, CEBPA, CEBPD, CES3, CFB, CFI, CHRFAM7A, CHRNA7, CILK1, CLCF1, CNN2, CREB3L1, CTDSP1, CTNND1, CXCL1, CXCL2, CXCL3, CYBA,
CYP3A5, DAG1, DDX11, DDX11L8, DDX12P, DECR2, DIAPH1, DLG3, DNASE1, DNMBP, DOK7, DUSP16, DUSP22, DUSP4, E2F1, EDN1, EGFR, EHD4, EIF2AK3, EIF4G1, ENC1, EPHA1, EPHB4, EPN3, ERBB3,
ESRP2, EZH2, F2RL1, FA2H, FAM107B, FBP1, FDXR, FGFRL1, FMO5, FOSL2, FOXC1, FZD5, GALNT7, GARIN4, GDF15, GFUS, GJB1, GNG2, GPC1, GPR160, GPRC5A, GPRC5C, GPT, GSTA1, GSTA2,
GSTA3, GSTA5, GULP1, GYS1, H1-0, H6PD, HAMP, HCFC1, HDAC11, HLA-DMA, HMGA1, HOMER3, HTR3A, IDE, IGSF9, IL15RA, IL1R2, IL27RA, IQGAP2, IRF5, ITGA6, ITGB6, ITPRID2, JUN, KANK2,
KCNQ1, KIF1C, KLF4, KLF6, LAMP3, LARGE1, LGALS2, LGR4, LMO4, LRG1, LRRN1, LSR, LTF, LYN, MACC1, MAPK6, MCCC1, MERTK, MET, METRNL, MGAT5, MGLL, MICA, MICALL1, MICB,
MKNK1, MLEC, MMP14, MOCOS, MPV17L, MTR, MUC1, MYBBP1A, MYO1C, NEDD4, NEDD4L, NET1, NFATC1, NFE2L3, NFKB2, NGEF, NINJ1, NOL6, NPAS2, NR5A2, OASL, OCLN, OGFRL1, ONECUT1, ORAI1,
OSBPL3, OSMR, OTC, OTUD7B, OTX1, OVOL1, PACS1, PAQR7, PBLD, PHETA1, PIEZO1, PIP5K1B, PLA2G10, PLA2G1B, PLBD1, PLEK2, PMEL, POLD1, POLD4, POLE4, POLR2H, POU2AF1, PPARD, PPRC1, PRDM16,
PRKCSH, PROX1, PRSS16, PSMB10, PSTPIP2, PTPN14, PTPRH, PYGL, RAB11FIP4, RAB27B, RAF1, RASEF, RASGRP3, RBM38, RBPJ, REEP6, RELB, RETSAT, RHOD, RHOU, RIMS3, RIPK3, RNASE1, RNF144B, RPS6KB2,
RRAD, RTN4R, SAMHD1, SAV1, SECTM1, SEL1L3, SEMA4G, SERPINA3, SERPINB1, SGK1, SGSH, SH2D4A, SHANK2, SIPA1, SKA3, SLC16A7, SLC19A1, SLC22A23, SLC25A15, SLC25A37, SLC26A9, SLC35E1, SLC9A1, SMAD1, SMAD6,
SMAGP, SMARCD1, SMARCD2, SMO, SMPDL3B, SNX33, SP100, SP110, SPATA13, SPRY1, SPTBN5, SRPK1, SULT1A1, SULT1A2, SULT1A3, SULT1A4, TANC1, TARBP2, TBC1D16, TC2N, TCEA3, TCF3, TCIRG1, TET3, TGIF2,
TJP1, TK1, TLR3, TM4SF1, TMCO4, TMEM102, TMEM97, TMPRSS2, TNFRSF10A, TNFRSF10B, TNFRSF10C, TNFRSF10D, TNNI2, TP53I11, TPBG, TPD52L1, TPST2, TRABD, TRAF4, TRAF7, TRIM31, TRIM45, TRPM4, TSKU, TST,
TTC7A, UBA7, UBD, UBE2U, UGT1A6, USP54, VTN, VWA2, WDR77, WWC1, YAP1, YDJC, ZBTB16, ZBTB7B, ZFHX3, ZFP36L1, ZMIZ2, ZNF710, ZYX

Study: PMC6547541
